Gene list: PMC2720262__F1
Species: Homo sapiens
Database: Harmonizome dataset PFOCR Pathway Figure Associations 2024
Description: Summary of consequences on signal transduction and brain architecture of conditional Pten or Pdk1 deletion, alone or in combination (Pathway Figure Optical Character Recognition, )
Study: PMC2720262
Link: https://pfocr.wikipathways.org/figures/PMC2720262__F1.html
Set type: pathway
Association: protein-pathway associations extracted from figures in published literature
Measurement: association by literature curation

Genes (10):
EIF4E, GSK3A, GSK3B, MTOR, PDK1, PTEN, RHEB, RS1, TSC1, TSC2
